Organism: Macaca mulatta
Source: Gene Ontology annotations
Aspect: biological process
Evidence codes: ISS sequence or structural similarity

Genes annotated directly (1):
- HPN (hepsin): involved in, ISS

Further genes annotated to more specific terms (8):
- BRD8 (bromodomain containing 8)
- CTSB (cathepsin B)
- CTSH (cathepsin H)
- CTSL (cathepsin L)
- CTSS (cathepsin S)
- MED1 (mediator complex subunit 1)
- RDX (radixin)
- THRB

GO term: response to thyroid hormone
A change in state or activity of a cell or an organism (in terms of movement, secretion, enzyme production, gene expression, etc.) as a result of a thyroid hormone stimulus.
Identifier: GO:0097066
Synonyms: response to thyroid hormone stimulus
Parent terms: is a response to hormone
Child terms with annotated genes: cellular response to thyroid hormone stimulus (8)
